Disease: retinitis pigmentosa 12
Species: Xenopus tropicalis
Database: Alliance of Genome Resources disease annotations
Description: A retinitis pigmentosa that has material basis in mutation in the CRB1 gene on chromosome 1q31.3.
Identifier: DOID:0110358
Synonyms: retinitis pigmentosa with or without paraarteriolar preservation of retinal pigment epithelium; RP12; RP WITH OR WITHOUT PPRPE; RP WITH OR WITHOUT PRESERVED PARAARTERIOLE RETINAL PIGMENT EPITHELIUM
Parent terms: is a autosomal recessive disease; is a retinitis pigmentosa
Evidence codes: IEA electronic annotation

Associated genes (2):
- crb1 (crumbs 1, cell polarity complex component): implicated via orthology, IEA based on CRB1 (Hsa), Crb1 (Mmu), crb (Dme)
- crb2 (crumbs 2, cell polarity complex component): implicated via orthology, IEA based on crb (Dme)
